Organism: Homo sapiens
Source: miEAA, NPInter mature

microRNAs (84):
- hsa-miR-1225-3p
- hsa-miR-1245a
- hsa-miR-1252-5p
- hsa-miR-1258
- hsa-miR-126-3p
- hsa-miR-1265
- hsa-miR-127-3p
- hsa-miR-1279
- hsa-miR-1304-5p
- hsa-miR-1305
- hsa-miR-139-3p
- hsa-miR-142-3p
- hsa-miR-150-3p
- hsa-miR-1537-3p
- hsa-miR-15b-3p
- hsa-miR-16-2-3p
- hsa-miR-185-3p
- hsa-miR-186-3p
- hsa-miR-187-3p
- hsa-miR-193b-3p
- hsa-miR-195-3p
- hsa-miR-196a-3p
- hsa-miR-196b-3p
- hsa-miR-2116-3p
- hsa-miR-224-3p
- hsa-miR-29c-3p
- hsa-miR-302a-3p
- hsa-miR-302d-3p
- hsa-miR-3123
- hsa-miR-3133
- hsa-miR-3145-3p
- hsa-miR-3148
- hsa-miR-3153
- hsa-miR-3161
- hsa-miR-3163
- hsa-miR-3193
- hsa-miR-32-3p
- hsa-miR-331-3p
- hsa-miR-33a-3p
- hsa-miR-340-3p
- hsa-miR-34b-3p
- hsa-miR-372-3p
- hsa-miR-373-3p
- hsa-miR-374b-3p
- hsa-miR-4277
- hsa-miR-4282
- hsa-miR-4292
- hsa-miR-4306
- hsa-miR-4307
- hsa-miR-4326
- hsa-miR-449c-3p
- hsa-miR-513a-3p
- hsa-miR-532-3p
- hsa-miR-548a-5p
- hsa-miR-548b-3p
- hsa-miR-548c-3p
- hsa-miR-548d-3p
- hsa-miR-548h-5p
- hsa-miR-548i
- hsa-miR-548j-5p
- hsa-miR-548l
- hsa-miR-548m
- hsa-miR-548t-5p
- hsa-miR-548w
- hsa-miR-556-3p
- hsa-miR-559
- hsa-miR-567
- hsa-miR-568
- hsa-miR-577
- hsa-miR-580-3p
- hsa-miR-582-3p
- hsa-miR-583
- hsa-miR-588
- hsa-miR-590-3p
- hsa-miR-600
- hsa-miR-615-3p
- hsa-miR-625-3p
- hsa-miR-629-3p
- hsa-miR-651-5p
- hsa-miR-656-3p
- hsa-miR-661
- hsa-miR-9-3p
- hsa-miR-944
- hsa-miR-98-5p

microRNA set: SMC3
